Organism: Aspergillus nidulans FGSC A4
Source: Gene Ontology annotations
Aspect: molecular function
Evidence codes: IEA electronic annotation

Genes annotated directly: enables, IEA (20):
- ANIA_00368 (uncharacterized protein)
- ANIA_00376 (uncharacterized protein)
- ANIA_02616 (uncharacterized protein)
- ANIA_02635 (uncharacterized protein)
- ANIA_02661 (uncharacterized protein)
- ANIA_02670 (uncharacterized protein)
- ANIA_02711 (uncharacterized protein)
- ANIA_02714 (uncharacterized protein)
- ANIA_02724 (uncharacterized protein)
- ANIA_02796 (uncharacterized protein)
- ANIA_03753 (telomerase reverse transcriptase)
- ANIA_04289 (uncharacterized protein)
- ANIA_05227 (GAG-pre-integrase domain-containing protein)
- ANIA_05254 (uncharacterized protein)
- ANIA_05470 (reverse transcriptase/ribonuclease H family protein)
- ANIA_07845 (reverse transcriptase/ribonuclease H family protein)
- ANIA_08576 (uncharacterized protein)
- ANIA_08648 (uncharacterized protein)
- ANIA_10256 (uncharacterized protein)
- ANIA_10649 (uncharacterized protein)

Further genes annotated to more specific terms (1):
ANIA_04797

GO term: RNA-directed DNA polymerase activity
Catalysis of the reaction: a 2'-deoxyribonucleoside 5'-triphosphate + DNA(n) = diphosphate + DNA(n+1); RNA-template-directed extension of the 3'-end of a DNA strand by one deoxynucleotide at a time.
Identifier: GO:0003964
Parent terms: is a DNA polymerase activity
Child terms with annotated genes: telomerase activity (2)
